Organism: Homo sapiens
Source: Enrichr library lncHUB lncRNA Co-Expression
Set type: genes whose expression correlates most with the named gene across public RNA-seq samples
Resource: https://amp.pharm.mssm.edu/lnchub/

Genes (100):
- HSPB2 (heat shock protein family B (small) member 2)
- TIMM22 (translocase of inner mitochondrial membrane 22)
- ACCSL (1-aminocyclopropane-1-carboxylate synthase homolog (inactive) like)
- CABLES1 (Cdk5 and Abl enzyme substrate 1)
- HDDC3 (HD domain containing 3)
- REXO4 (RNA exonuclease 4)
- CUTA (cutA divalent cation tolerance homolog)
- DEXI (Dexi homolog)
- RAB3IL1 (RAB3A interacting protein like 1)
- UBOX5 (U-box domain containing 5)
- MLIP (muscular LMNA interacting protein)
- FKBPL (FKBP prolyl isomerase like)
- TAF6L (TATA-box binding protein associated factor 6 like)
- CHMP6 (charged multivesicular body protein 6)
- TMEM203 (transmembrane protein 203)
- DIPK1B (divergent protein kinase domain 1B)
- LRMDA (leucine rich melanocyte differentiation associated)
- PNMA3 (PNMA family member 3)
- NUDT22 (nudix hydrolase 22)
- PEX39 (peroxisomal biogenesis factor 39)
- DNLZ (DNL-type zinc finger)
- MICOS13 (mitochondrial contact site and cristae organizing system subunit 13)
- GPANK1 (G-patch domain and ankyrin repeats 1)
- CCS (copper chaperone for superoxide dismutase)
- DUSP15 (dual specificity phosphatase 15)
- ENDOG (endonuclease G)
- ZNF777 (zinc finger protein 777)
- NDUFS7 (NADH:ubiquinone oxidoreductase core subunit S7)
- MRM3 (mitochondrial rRNA methyltransferase 3)
- DNAJC4 (DnaJ heat shock protein family (Hsp40) member C4)
- SWI5 (SWI5 homologous recombination repair protein)
- SLC25A11 (solute carrier family 25 member 11)
- ATP5F1D (ATP synthase F1 subunit delta)
- C16orf95 (chromosome 16 open reading frame 95)
- ZFPL1 (zinc finger protein like 1)
- TPGS1 (tubulin polyglutamylase complex subunit 1)
- FN3K (fructosamine 3 kinase)
- SDHAF1 (succinate dehydrogenase complex assembly factor 1)
- ODAD3 (outer dynein arm docking complex subunit 3)
- MRPL28 (mitochondrial ribosomal protein L28)
- LRRC3 (leucine rich repeat containing 3)
- TSR3 (TSR3 ribosome maturation factor)
- RPP25L (ribonuclease P/MRP subunit p25 like)
- SNX8 (sorting nexin 8)
- FDX2 (ferredoxin 2)
- MECR (mitochondrial trans-2-enoyl-CoA reductase)
- FAHD2B (fumarylacetoacetate hydrolase domain containing 2B)
- VEGFB (vascular endothelial growth factor B)
- DNAJC30 (DnaJ heat shock protein family (Hsp40) member C30)
- LYRM4 (LYR motif containing 4)
- GAPDHS (glyceraldehyde-3-phosphate dehydrogenase, spermatogenic)
- TMEM143 (transmembrane protein 143)
- ZNF408 (zinc finger protein 408)
- WNT11 (Wnt family member 11)
- MACROD1 (mono-ADP ribosylhydrolase 1)
- TIGD5 (tigger transposable element derived 5)
- UBL7 (ubiquitin like 7)
- SGF29 (SAGA complex associated factor 29)
- SIRT4 (sirtuin 4)
- ARL2-SNX15 (ARL2-SNX15 readthrough (NMD candidate))
- MBLAC1 (metallo-beta-lactamase domain containing 1)
- FNDC10 (fibronectin type III domain containing 10)
- UFSP1 (UFM1 specific peptidase 1)
- CTSF (cathepsin F)
- ARL2 (ARF like GTPase 2)
- PRR5 (proline rich 5)
- AP5S1 (adaptor related protein complex 5 subunit sigma 1)
- FAHD2A (fumarylacetoacetate hydrolase domain containing 2A)
- C15orf61 (chromosome 15 open reading frame 61)
- CATSPERH (catsper channel auxiliary subunit eta)
- DGCR6L (DiGeorge syndrome critical region gene 6 like)
- ART5 (ADP-ribosyltransferase 5)
- SART1 (spliceosome associated factor 1, recruiter of U4/U6.U5 tri-snRNP)
- LAMTOR1 (late endosomal/lysosomal adaptor, MAPK and MTOR activator 1)
- TXN2 (thioredoxin 2)
- NDUFV1 (NADH:ubiquinone oxidoreductase core subunit V1)
- ALKBH7 (alkB homolog 7, RNA demethylase)
- PTDSS2 (phosphatidylserine synthase 2)
- AAMDC (adipogenesis associated Mth938 domain containing)
- ZNF358 (zinc finger protein 358)
- PNMA6A (PNMA family member 6A)
- LRRN4CL (LRRN4 C-terminal like)
- URM1 (ubiquitin related modifier 1)
- ANKRD53 (ankyrin repeat domain 53)
- HAGHL (hydroxyacylglutathione hydrolase like)
- ADCK1 (aarF domain containing kinase 1)
- SLX9 (SLX9 ribosome biogenesis factor)
- CDPF1 (cysteine rich DPF motif domain containing 1)
- TMED1 (transmembrane p24 trafficking protein 1)
- PARVB (parvin beta)
- PEX16 (peroxisomal biogenesis factor 16)
- GPATCH3 (G-patch domain containing 3)
- ETV2 (ETS variant transcription factor 2)
- C11orf68 (chromosome 11 open reading frame 68)
- MAP2K5 (mitogen-activated protein kinase kinase 5)
- NFKBIL1 (NFKB inhibitor like 1)
- RPUSD2 (RNA pseudouridine synthase domain containing 2)
- MLST8 (MTOR associated protein MLST8)
- HACL2 (2-hydroxyacyl-CoA lyase 2)
- ECSIT (ECSIT signaling integrator)

Gene set: LINC02761
